defecation contraction variant
Caenorhabditis elegans, WormBase phenotype annotations

Any variation in the stereotyped muscle contractions that result in defecation compared to control . In C. elegans these contractions include posterior body contraction (pBoc), anterior body contraction (aBoc), expulsion of gut contents by enteric muscle contraction (Emc) and opening of anus (Exp).

Identifier: WBPhenotype:0000210
Parent terms: is a defecation variant
Child terms with annotated genes: posterior body wall contraction defecation cycle variant (17); expulsion variant (47); intestinal contractions variant (4); anterior body contraction variant (6)

Genes whose perturbation gives this phenotype (5):
- egl-8 (1-phosphatidylinositol 4,5-bisphosphate phosphodiesterase;1-phosphatidylinositol 4,5-bisphosphate phosphodiesterase beta egl-8;Phosphoinositide phospholipase C): (RNAi) WBPaper00031549
- cul-5 (Cullin-5): (allele) WB:WBVar00092911
- unc-26 (Synaptojanin): (allele) WBPaper00004275
- gon-14 (HAT C-terminal dimerization domain-containing protein): (RNAi) WBPaper00024213
- plc-3 (1-phosphatidylinositol 4,5-bisphosphate phosphodiesterase gamma plc-3): (RNAi) WBPaper00031549

Further genes annotated to more specific terms (54):
- aex-1 (C2 domain-containing protein aex-1)
- aex-2 (G-protein coupled receptor aex-2)
- aex-3 (MAP kinase-activating death domain protein)
- aex-4 (t-SNARE protein aex-4)
- aex-5 (Endoprotease aex-5)
- aex-6 (small monomeric GTPase)
- C50H2.9
- calu-1 (EF-hand domain-containing protein;Reticulocalbin-3)
- dsc-1 (Homeobox protein dsc-1)
- egl-2 (Potassium voltage-gated channel protein eag)
- egl-23 (Potassium channel domain-containing protein)
- egl-30 (Guanine nucleotide-binding protein subunit alpha)
- egl-36 (Potassium voltage-gated channel protein egl-36)
- elo-2 (Long chain fatty acid elongase 2)
- exp-1 (Gamma-aminobutyric acid receptor exp-1)
- exp-2 (BTB domain-containing protein)
- exp-3
- exp-4
- F58E10.8
- flr-1 (amiloride-sensitive sodium channel family protein)
- flr-3
- flr-4 (Serine/threonine-protein kinase flr-4)
- fshr-1 (G-protein coupled receptors family 1 profile domain-containing protein)
- inx-16 (Innexin-16)
- itr-1 (Inositol 1,4,5-trisphosphate receptor itr-1)
- kin-1 (cAMP-dependent protein kinase catalytic subunit)
- maph-1.1 (Microtubule-associated protein homolog maph-1.1)
- mau-7
- mau-8 (Phosducin domain-containing protein)
- mir-240 (ncRNA)
- mir-786 (ncRNA)
- mir-8203 (ncRNA)
- ncx-2 (Calx-beta domain-containing protein;Sodium/calcium exchanger membrane region domain-containing protein)
- nlp-40 (Peptide P4)
- pbo-1 (EF-hand domain-containing protein)
- pbo-3
- pbo-4 (Na(+)/H(+) exchanger protein 7)
- pbo-5 (Proton-gated ion channel subunit pbo-5)
- pop-1 (Protein pop-1)
- ric-7 (CRAL-TRIO domain-containing protein;DUF1336 domain-containing protein;uncharacterized protein)
- sams-1 (putative S-adenosylmethionine synthase 1)
- snt-2 (Synaptotagmin 2)
- stim-1 (Stromal interaction molecule 1)
- sup-10 (Putative potassium channel regulatory protein sup-10)
- sup-9 (Two pore potassium channel protein sup-9)
- tax-6 (Serine/threonine-protein phosphatase 2B catalytic subunit)
- twk-18 (TWiK family of potassium channels protein 18)
- unc-103 (Cyclic nucleotide-binding domain-containing protein;Potassium voltage-gated channel unc-103)
- unc-25 (Glutamate decarboxylase;Glutamate decarboxylase 1)
- unc-31 (Calcium-dependent secretion activator)
- unc-43 (Calcium/calmodulin-dependent protein kinase II association-domain domain-containing protein;Calcium/calmodulin-dependent protein kinase type II)
- unc-75 (RRM domain-containing protein)
- unc-93 (Putative potassium channel regulatory protein unc-93)
- ZK909.7 (ncRNA)
